# GLYCYRRHETINIC ACID TTD 00008250

Organism: Homo sapiens
Source: Enrichr library DSigDB
Set type: genes related to a drug: targets, kinase assay hits, perturbation signatures and literature links
Resource: http://tanlab.ucdenver.edu/DSigDB/DSigDBv1.0/

Genes (17):
- HSD11B2 (hydroxysteroid 11-beta dehydrogenase 2)
- PPARG (peroxisome proliferator activated receptor gamma)
- PRKCB (protein kinase C beta)
- AKR1C4 (aldo-keto reductase family 1 member C4)
- POLK (DNA polymerase kappa)
- TDP1 (tyrosyl-DNA phosphodiesterase 1)
- AKR1B10 (aldo-keto reductase family 1 member B10)
- HSD11B1 (hydroxysteroid 11-beta dehydrogenase 1)
- ANPEP (alanyl aminopeptidase, membrane)
- PRKCD (protein kinase C delta)
- NR3C1 (nuclear receptor subfamily 3 group C member 1)
- CYP2D6 (cytochrome P450 family 2 subfamily D member 6 (gene/pseudogene))
- CYP2C9 (cytochrome P450 family 2 subfamily C member 9)
- HSPB1 (heat shock protein family B (small) member 1)
- PRKCA (protein kinase C alpha)
- CYP2C19 (cytochrome P450 family 2 subfamily C member 19)
- CYP3A4 (cytochrome P450 family 3 subfamily A member 4)
